BL4982 (RBM5)
Homo sapiens, Harmonizome dataset NURSA Protein Complexes

Set type: protein complex
Association: protein-protein complex associations by identification of protein in complex recovered using IP-MS
Measurement: protein complex by immuno-precipitation followed by mass spectrometry

Genes (30):
- ELAC2 (elaC ribonuclease Z 2)
- EEF1A1 (eukaryotic translation elongation factor 1 alpha 1)
- HSPA6 (heat shock protein family A (Hsp70) member 6)
- LMNA (lamin A/C)
- SF3B2 (splicing factor 3b subunit 2)
- TUBB6 (tubulin beta 6 class V)
- PTPN1 (protein tyrosine phosphatase non-receptor type 1)
- HSPA2 (heat shock protein family A (Hsp70) member 2)
- DLST (dihydrolipoamide S-succinyltransferase)
- OR7D4 (olfactory receptor family 7 subfamily D member 4)
- KANK2 (KN motif and ankyrin repeat domains 2)
- ARSG (arylsulfatase G)
- TUBB2A (tubulin beta 2A class IIa)
- JPH4 (junctophilin 4)
- SF3B3 (splicing factor 3b subunit 3)
- EIF4A2 (eukaryotic translation initiation factor 4A2)
- DDX39A (DExD-box helicase 39A)
- DCD (dermcidin)
- SF3A1 (splicing factor 3a subunit 1)
- DLAT (dihydrolipoamide S-acetyltransferase)
- DBT (dihydrolipoamide branched chain transacylase E2)
- TUBB (tubulin beta class I)
- JARID2 (jumonji and AT-rich interaction domain containing 2)
- ITIH2 (inter-alpha-trypsin inhibitor heavy chain 2)
- GTF2I (general transcription factor IIi)
- HSPA8 (heat shock protein family A (Hsp70) member 8)
- TUBB4B (tubulin beta 4B class IVb)
- TUBA3E (tubulin alpha 3e)
- PCBP1 (poly(rC) binding protein 1)
- SF3B1 (splicing factor 3b subunit 1)
